# Robinow Sorauf Syndrome

Organism: Rattus norvegicus
Source: Rat Genome Database disease ontology annotations
Evidence codes: ISO sequence orthology

Genes annotated directly (1):
- Twist1 (twist family bHLH transcription factor 1): ISO from CTD; ISO from OMIM; ISO from ClinVar PMID:10749989

Identifier: DOID:9001080
Synonyms: acrocephalosyndactyly, Robinow-Sorauf type; craniosynostosis-bifid hallux syndrome
Parent terms: is a acrocephalosyndactylia; is a syndrome
